RXRA::VDR
Homo sapiens, Harmonizome dataset JASPAR Predicted Human Transcription Factor Targets 2025

Link: https://jaspar.elixir.no/matrix/MA0074.1
Set type: transcription factor
Association: target gene-transcription factor associations predicted using known transcription factor binding site motifs
Measurement: association by computational motif search

Genes (2500):
CSF2RA, FADS6, SCAF1, CHMP1A, SPATA33, LILRA6, RRAS, H4C15, MARVELD3, SHOX, HIF3A, H2AL3, DUT-AS1, VASP, GNPDA1, LY75-CD302, NAPSA, CASP7, TBC1D3G, TBC1D3I, PRKD2, DKC1, SERPINA4, SERPINA5, SLC38A3,
MAGEL2, LMNB2, USP32, CXCL10, PRKG2, TGFBR3, CPNE4, MYZAP, SPEM3, SMIM22, A1BG, SCO2, SEPTIN12, OR2S2, TSPY10, ASF1B, ABHD16B, SBK2, AMHR2, NLRP4, PPP2R3B, CADM3, DDTL, STARD5, BRICD5,
LILRB5, TBC1D3, SGK3, TBC1D3B, CYP4F22, RCAN2, FZD2, LRIT2, MRPL37, PTS, VPS29, TIMM8A, OR1D5, OR1D2, DNMT3L, HCFC1R1, ZNF527, FZR1, FOXRED1, CEACAM21, SSH1, SOX6, EPOR, TAC4, NPIPB6,
DMAP1, ARHGEF7, MRPS31, CGB5, HMX2, WHRN, TRMT10C, SMC1A, LCE3C, SH3RF2, FOLR2, TRIM6-TRIM34, INTS9, CNTD1, APOC2, HSPB7, PKN2, SLC9A8, COA3, CDCA2, MPP2, SNAPIN, PTGR3, PXDN, RPL39L,
IQCN, ALPP, TMEM134, LDHD, GOLGA6L2, RSL24D1, ARPIN-AP3S2, ADAMTSL5, KIAA0232, SLC6A15, PSCA, PNKD, ZNF669, ZBTB32, NOTUM, TFPI, STPG1, CCDC66, HSD11B2, NT5DC4, TUBB, EXOSC2, FAM110C, CADPS, MIA,
H3C13, IL1RN, SSTR5, KTI12, RABL3, MTMR14, PKDREJ, NUDT19, GOLGA6L7, IGSF1, PON3, LRRTM4, HMGCS2, ZNF417, ZBED4, TXLNA, MUC12, CLCF1, IL33R, IL18R1, STK26, IMMP2L, HDAC11, CRABP2, CHAMP1,
LTB, FHL2, MAN1B1, PCDHGC5, PHF20L1, AKIRIN1, SFTPA1, WFDC3, ATAT1, DNTTIP1, AURKC, PALM3, CYP17A1, RSPO4, ATP4B, MYORG, SLC34A1, CELF4, BCAM, RETREG3, PLPPR2, CHST12, LYSMD3, FAM20A, SDK2,
RNF133, TPX2, NUDT15, STRA8, TCL1B, FN3K, DNASE1L2, FBXL6, STON1-GTF2A1L, POMGNT2, CEP162, SLC36A3, PYGO2, HSD17B4, PLSCR3, RASL12, DDX10, PABPC1L, TMEM129, S100A9, GMNN, PRODH2, NANOS3, KBTBD13, POLG2,
MBOAT7, RNF141, OR1G1, SETD9, DNAAF2, RPUSD3, EIF2AK4, PYCR1, SECTM1, SLC35D1, CACNA1G, CKB, DDX18, TSPAN6, EEF2KMT, IL25, SLC7A6, NAT8, ZC3H12A, UBALD2, ARFGEF3, SLC27A5, A1CF, HOXB1, SPDEF,
GADD45GIP1, WDR90, POC5, P2RY2, RHBDL2, CDX1, CYRIB, SPMAP2, SLC4A2, SPRED2, NFKB1, NPBWR2, SLC52A3, SMIM21, CRTAC1, CST9, KLHL22, TRNT1, YIF1B, NAA11, CSE1L, LRCH4, LRCH1, SLC35G1, PGAM4,
LENG1, BBX, CD70, BEND5, GNG5B, ASTN2, GPHRA, CIPC, QSOX2, BSCL2, FGF13, MAST2, STX3, GDNF, EMC10, OR4F17, SLC26A5, ZDHHC12, UNK, HNF1A, DUSP18, MFSD1, IQCF5, CACHD1, PDE4C,
DYNC1I2, UPF1, IRGC, MAMDC4, RNF138, TMEM174, SPINK7, SNRPA, PRKAG3, SLC35D3, IL1R2, HSPA12B, TRIM32, LORICRIN, LRP5, NUPR1, UGT2B17, KRTAP5-11, ABHD2, HLA-DMA, PGM5, IL32, NDUFB7, MAP2K5, BAAT,
GFOD2, ZBTB40, CCDC144A, PTPRA, PRSS16, ID3, DLK1, DNAJC11, OR1J1, UQCRQ, INPP5D, SLC38A10, HMBOX1, WRAP53, MED12, QRFPR, OR1I1, PITPNM1, LRRC73, GDF9, UBE2E2, TSPAN4, SPATA31F3, CEND1, GARNL3,
HHAT, PTPRZ1, FZD9, TNRC6A, GTPBP10, DEAF1, EMC9, UGGT1, CDK12, WSB1, TMEM217, FSCN1, NUDT8, TCF7L2, CASP3, BOLA2B, CELF3, RHOQ, ZDHHC18, PLCXD1, TPRX2, TMEM217B, OBSCN, FUOM, ZNF846,
LACRT, SMOX, KCNJ15, KCNH1, CDCP2, SLFN5, GMPPB, DNTTIP2, SLC39A4, NF1, MAP7D1, ACOT8, FGFRL1, BCL9L, ZSWIM3, WDPCP, ELOVL2, PNLIPRP2, CENPX, SRPRA, BICDL2, H2BC4, LINC02560, PPP1R27, NCR1,
PIDD1, GLTP, RNF225, SCT, FSCB, AQP5, OR56A3, ZKSCAN2, AJAP1, ERP29, MYBPH, LCP2, SERPINC1, PSMD9, EDDM3B, FSCN2, TNFRSF4, GYPE, CD300A, GJB2, CCL5, EPS8L2, NANOS1, PLEKHG4B, ARHGEF39,
TRIM4, KCNV1, LRRC18, SHISA4, CERS1, NLRC4, PWWP2B, NEK7, CHAD, GABRG3, INPP5K, ZNF165, HYAL2, PRICKLE1, ZFYVE9, EIF2B3, CEP170B, PLEKHF1, NTF3, DNAJC16, HDAC7, CMC4, SH2D3C, MT1H, TMEM223,
TCEAL6, ZBTB48, XAF1, SRMS, COX4I1, PRLHR, LIPG, NR0B2, GNB1L, ZNF79, ETDB, HOXB13, CNRIP1, GOLGA6L6, GLB1L3, SARM1, ADCY7, NSUN6, DBX2, FGF18, HIGD1B, TUBB4A, KDELR2, IFIT1, ARL5B,
PAK4, GOLGA6L1, KPLCE, GOLGA6L24, GOLGA6L26, FOXS1, KLC3, MTUS1, HOOK2, PRAMEF10, CLIC5, TIMM10B, MAP4K2, OR1L3, SCN5A, RFT1, KLHL35, SGSM1, HID1, ARFIP2, KDM4B, ZNF441, RPS8, SOHLH1, NIN,
CIMAP1C, SLC4A3, MS4A2, OR1M1, PABPC4L, CDC26, CSTB, TENM2, CASP9, PABPC1, TACR3, TMEM42, OOSP4B, ITGAM, SLK, ICAM3, GSTT2B, DUSP28, USP39, MFN1, DDX56, OR6B2, PRAMEF9, EIF4G1, P2RY8,
SPSB2, TSGA10IP, LDHAL6A, DNAJC30, TSTD1, BUD23, ATP7B, ERCC2, CCM2, IGF2BP1, LEMD3, PHKG1, RBPJ, HSDL1, TTR, DNAAF1, SPATA17, PINX1, ANGPTL2, PPP4C, BACC1, COX19, KRT8, LCE2D, AP1M1,
AKAP17A, SLCO1A2, CABP4, ZNF700, PNPLA5, PRCC, TBC1D3L, OR56A4, ZNF296, OLFM4, TMEM60, ZNF763, FRMD8, ZNF197, BANP, CATSPERT, EIF3G, POM121L2, KRT35, MAPK10, FAM86B1, SOX3, CFAP20DC, ZNF768, GOLPH3,
MTMR10, MINDY4, SYT8, DMRT3, ATP6V0D2, DEFB123, SLC25A21, SPACA3, COQ2, SYTL5, COX11, SFXN5, STXBP4, MRGPRD, PHF20, LCN2, LAGE3, TFIP11, KCNE4, HSD3B1, KRTAP10-12, TRAPPC6B, ENDOV, KIAA1755, ASGR1,
SREBF1, ZAR1L, TMEM170B, NTHL1, SATB2, TEDC1, CALHM3, RSAD1, PRDX5, FAM86B2, OR4K3, ATG13, INPPL1, LILRA4, TMEM236, METTL9, CYBC1, ACP7, CCDC175, KRTAP1-5, OR1E1, ENTPD3, AFAP1L2, WFDC9, HDAC4,
OR9Q1, POU5F2, TOR2A, SIRAL2, SLC5A10, ZBTB43, DDX43, TMEM229A, RPF2, SIGLEC14, OR5D18, TIGIT, PRPF3, ZNF69, CIB1, GPNMB, PSMA1, HELZ2, KRTAP5-7, HIC1, RBM7, SIGLEC5, FAM156A, SLC15A3, DPEP1,
TP53RK, HMGCLL1, E2F2, HEMK1, CAMKK2, ZNF418, LHX5, UVSSA, WDR4, TRIM54, TRIM29, ZNF212, SEZ6L2, ADGRV1, PXK, MAP2K7, PRPS2, LGR6, TRIM40, MTA3, RPL3L, BATF, SIRPB2, PKP3, EIF2AK2,
IL36G, NSDHL, RPH3AL, NDUFV3, BRIX1, TENT2, TSNAX-DT, RAD9B, ACSS2, SLC35F1, DPH1, UTS2R, MYCBP2, SERPINA3, ENTPD7, ENTPD2, TROAP, EVA1A, COL18A1, WDR77, RPS6KL1, TEX35, TGM4, GRIK5, ANKRD30A,
PFDN4, PLCH1, P4HA3, KPTN, ACTG2, LRP1B, MMD2, GPSM2, ACSL1, HUS1, NFIB, CCDC174, NPC2, EFCAB13, ACOXL, CYP46A1, IL12B, TMEM59, TK1, PADI4, ARL4C, RHOD, ZNF286A, CNDP2, KRTAP5-2,
LUZP1, CHD4, CHD9, RECQL, AFMID, KLKB1, TPM4, SLC25A20, ZNF717, FTO, THAP10, SEC23IP, GGT7, TACSTD2, PDZK1IP1, DERA, SPATA2L, ADD1, KRT84, ACER1, SELENOP, NOPCHAP1, STS, KCTD13, NID1,
CPXM2, EPHA1, CRHR2, GNL3L, KCNMA1, DHDDS, ATP2C2, TTLL10, MZT2A, KRTAP5-10, MANSC1, PCDHGB7, TRMT2B, OR7G1, PRP4K, KPNA6, PDCD7, CDC50B, DAZAP1, MYCL, PTPN4, PADI2, PRSS22, CSNK2A3, PTGER4,
TRPV5, RBMX, SBNO2, ZDHHC5, CSRP1, TALDO1, TAS2R3, REXO4, NAV1, ZNF689, TEDDM1, TFF1, FAM47A, CPEB2, KRTAP2-3, OR1S2, FKBP1B, LSAMP, CRYBA2, SEC14L2, TNF, ACSF3, CNPY1, DNAJB12, PEG10,
LLGL1, ZNFX1, HSF5, PRR5L, CEP72, ROM1, OXER1, PRSS23, KRTAP4-8, SGCE, TLDC2, MAP2K3, COQ3, UCP3, PDZD2, FOXA3, HPDL, TEX13B, OR10V1, NPPC, KBTBD12, UROC1, PEPD, DMBX1, SLC12A6,
NELFCD, ADIG, OR2D2, ZNF358, DTD1, STX12, BMPR1B, FAM234A, WDCP, GREP1, XNDC1N, RAB3GAP1, PHGR1, MRPS7, SMARCC2, SLC6A20, RHBDD2, TRAK2, PRR23B, HCK, BPI, CCDC88B, SLTM, GNPAT, SULT1C4,
CHP2, NMRK2, RPE, SEC16B, IQCB1, PRDM10, COQ6, C1GALT1C1L, RPS6KA1, BHLHE40, LILRB2, EPHX4, GRXCR2, GOT1L1, RASL10B, CFAP74, MAGEB5, TAF1A, TEX264, ARMC3, SMIM36, TBXT, NFILZ, ADSL, HMGB3,
AMMECR1, CHCHD3, TRAPPC3, IGF2, PDAP1, CAPZA2, NIT2, RAB5B, CLDND1, SMR3B, PSKH2, CDH15, CPA2, SCN11A, F2RL3, HOOK3, WDR48, IL21R, NMT2, CYP1A1, MEN1, CLDN25, KNCN, LRTM2, GAB4,
ARIH1, SYCN, DNAJC27, SLITRK4, OR2V1, INPP5B, TMEM210, APOA5, GALP, EYA3, OR4C46, SMCO1, KRTAP12-1, ITIH3, ARPC4-TTLL3, LMLN, NDUFA2, SNX2, FAM90A1, TNK1, AKR7L, GLS2, WEE1, IZUMO4, LRFN2,
JAGN1, CD79A, KRTAP22-2, OAT, LEPROTL1, FAM131C, HNRNPCL4, BUD31, KLHDC7B, SEMA4D, DPY19L4, SUDS3, GRK2, RXYLT1, RTL6, ADAMTSL4-AS2, TMEM278, DRC9, LPCAT3, ADCY1, LGMN, WDR12, BCL2L11, COX7A2L, WWP1,
HLA-DOA, PTPN22, CDK11A, FHDC1, MAN2A2, ZSCAN2, ARHGAP23, ZNF135, ZHX1, CEACAM16, OR4B1, GOLGA6L22, WDFY1, NAE1, GSK3A, VWC2, GPRC5A, LOXL4, TCF7, FXYD2, NTMT1, FGF5, NBEAL1, PLXNA3, MLF1,
GALR3, LGALS3, MPL, SPEG, BIRC7, EPHX3, CSMD2, PQBP1, TKTL2, IZUMO3, CDH5, FMNL3, KIRREL2, RAD23A, TIMM23, ZNF174, RRAGD, CLDN1, BCL10, AMY2A, MLANA, NHLH1, STX16, SEMA4G, TYROBP,
MTARC2, GOLGA6L25, GGA1, MCCC1, BIVM-ERCC5, MRPS6, ISYNA1, NOBOX, CTSW, MORN4, SCUBE3, PPIC, KBTBD2, PTH2R, COPS5, KLK10, CLUH, MAPK4, COX6A1, PHLDA2, RFX4, ATP6V0A4, FBXO32, LIN28A, DEFB119,
CALML6, TBC1D26, NR2E1, GH1, SNRNP48, MAN2B2, XYLT2, GATAD2B, EVC, UAP1, TTC31, CBR3, TAS2R40, GCSAML, GALNT6, TMEM87A, VASH2, FOLH1, BIVM, RNF31, TSHZ2, IL2RB, ABI3BP, ZNF341, OR52B2,
TDRD5, ALDH16A1, HAUS6, GIMAP5, DCUN1D4, CCDC142, ADGRG4, IER2, ELMO1, OR4F15, BSND, KIAA1586, AP5S1, FGD2, BCL2L2-PABPN1, NFE2L1, RNF11, MICAL3, PLEKHO2, SLC9A2, C1QTNF1, KRTAP15-1, PDPK1, TAPBP, STX10,
LIN9, ALPG, XAGE1A, SGO2, POGLUT2, GARIN5B, CSP2, GJC2, PAQR9, ANAPC7, SIGLEC16, PLA2G12A, CHST10, SLC17A8, ITGB8, LENEP, LIME1, KCNN3, BCO1, URAD, CPA4, RNASE11, NAA20, PHKB, UBE2D3,
KCNC1, MTOR, RORA, PRSS50, ZNF385C, TBCD, HHIPL1, ANXA8L1, PFN1, SPINT4, RHOA, PPP4R1, EMC8, EPHB4, RPH3A, DR1, OR2G2, TBC1D22B, NUDT16L1, EHBP1L1, OR5F1, NR2C2, DDR2, MCM9, SNX9,
ADIPOQ, SCGB3A1, PLIN1, TRIM35, MC4R, EPAS1, GPR55, ZNF501, ENAM, RETSAT, RNF151, PCDHB16, SLC25A10, HPRT1, GAPDHS, ARF5, ZNF572, SASH3, SLC22A8, KGD4, WDSUB1, NCDN, RPS9, CWC22, MT3,
TLCD4, FAM174C, PPP4R3C, TLCD4-RWDD3, SCPPPQ1, CFP, OGFR, B3GAT2, DKK1, PGLS, ASXL3, RIPK2, DHRS11, IFI30, GTF2H4, B9D2, FANK1, CDCA4, SEC14L6, WWC2, TDRD12, TADA2A, NAALADL1, AMIGO2, STT3A,
RABGAP1, APOE, PPP2R1B, ZXDA, FAM25G, USP17L7, STARD9, UBAP2L, CIB4, FAF1, ENG, DHX32, FNBP1L, MYLK, STK33, VCL, B3GNT7, UBE2I, HBD, ACTR6, FERMT1, TACC2, ZNF554, FCGRT, LY6G6F,
FSD1, PALD1, EPHX1, TAOK3, IL17RC, SCAPER, MCM7, CCDC63, GSX1, TERT, EPPIN, ATXN2L, RSPH6A, KREMEN2, ADGRE2, RRN3, SRSF4, LTC4S, NEO1, GGTLC2, VMA21, TMEM11, MAK16, IFRD2, SLC12A7,
SLC11A2, CDKN2C, THOC2, GPR139, CCDC42, HSPA9, STX11, PHF19, TPRA1, SMIM38, LRRC8C-DT, ABCE1, EPB41L1, TRIM5, BCL2L10, CTSL, GSTA3, UBL4A, PIR, AMN, KCNV2, KLK14, NUS1, RFC5, CKAP2,
BCL2L2, KDM4E, ITM2C, CNKSR3, ULK2, GPR19, AP2A2, MYF6, CHMP2A, DES, LMF2, WDR73, QSOX1, FUT9, DEFB134, SLC5A5, FEV, AHSP, ANPEP, POPDC3, WDR24, ICAM5, NXN, ZNF486, ERAP2,
TREML2, HBZ, RUVBL2, PARP14, LEFTY1, ATF6, BRMS1L, UCN2, NOL9, AADACL4, SHC2, IFT25, ZDHHC8, OR4C3, ATG9B, PDIA6, KDELR3, ZNF749, MIMS1, ABCC6, DOT1L, ZNF90, FLG, PVRIG, TINF2,
RAB11FIP2, UGT2A2, LZTS1, RNMT, INSRR, MPPED1, CSF3, TBC1D2, CD72, OR51M1, TMEM40, SLC25A4, STX18, HOXC12, SFTPA2, CAVIN1, RETREG1, PLPPR3, CCDC187, CEP20, PLPP5, RTL10, CIMIP4, CT47C1, RMI2,
OSR1, BPNT1, KLHDC3, GDI1, GLDN, GPC2, UBXN11, HTR1B, PPIH, TPCN1, ZCCHC17, SLC29A3, RAB22A, DPRX, AQP2, UBL5, FNDC1, ZP2, CASS4, CTNS, MGST2, ADIRF, NRBP2, PAQR5, MT1B,
SNRNP40, ZBED2, NCAM1, PDGFA, DNAJB9, MMEL1, DNAH8, OR8K1, LETM1, AREG, RNASE6, RXRA, ITIH6, PBX2, GNAZ, SHF, SYCE3, TNFRSF9, SHPK, VAMP3, KCNMB4, STAG3, ORAI2, MED19, RNF103-CHMP3,
AQR, OLIG3, CCL1, CABLES2, ZBTB47, IL5RA, PNMA1, PDLIM5, THAP5, EGFL7, KITLG, ZSCAN5A, MUTYH, CD96, SLC6A18, MTCL3, FRAS1, MAX, CDK5, DUS2, FAM186B, CNOT6, CCDC120, PNPLA8, MS4A5,
XKR5, VGLL2, IFNA13, CAVIN2, GET3, CARD19, DIPK1A, PCNX4, NPIPB2, DRC10, SPESP1-NOX5, PPP3CC, IFT88, MGA, DAGLB, GTF2H2, NCOA3, FCHSD1, CTSE, ZNF511, LSMEM2, PRR36, SRRT, MROH7, NOSIP,
POU2AF1, ATP6V1E1, CKS2, OR4A15, KIAA1328, UGT2B11, OLFML3, TPGS2, MFHAS1, HHLA1, ADGRA1, HDAC2, PMM1, RFX2, SBDS, GLYATL3, LDLR, GAL3ST3, TMEM150B, FSTL3, LAMP5, DUT, PPY, PRAP1, PSMA7,
LHB, CACNG6, NRG1, KRTAP4-4, NWD1, CFAP57, OR51T1, FOXJ3, PLP1, OCM2, TNS3, PRAMEF20, HAS3, SEMA5A, KMT2E, CDC42, PNPT1, FGD1, PARP2, NECAB3, GOLGA4, SLC25A19, PYDC1, POMZP3, SCART1,
DNAL1, LAMA4, SLC2A3, OR9G4, HS1BP3, GOT2, SEC62, CAPN1, RCAN3, MMP24OS, TAFA5, TOGARAM2, PJVK, CCDC197, WHR1, ITGA8, NR1D1, KRR1, PATL2, GAS2L3, HMGB4, LYPD8, RIPPLY1, RIPPLY2, GOLGB1,
AP5Z1, MYADM, COX6C, C2CD4C, SH2D4A, SLC11A1, KAZALD1, TIGD3, SYN1, B2M, TSPAN10, DUS4L, VCAM1, ARL6IP6, DISP1, ARRB2, TMEM158, CAPZB, GPR17, OR51I1, NLRP11, SNX19, ICAM2, HMGA2, ATOX1,
TMEM221, PLA2G15, CENPO, UGGT2, ZNF263, SPX, PRAMEF5, CAP1, PMVK, PRPF40A, EVL, ABHD14A, SDF2, ECHDC3, PRAMEF26, ESRRB, P4HA2, MRPL54, SPDYE4, KRT20, PKP4, SYCP2L, ROBO3, COX4I2, KRTAP10-11,
PLVAP, OR2A1, CCIN, IRF6, FAM124B, CACNA1S, PI4K2A, OR6K3, SLC9A7, RMND5B, ITPR3, PTRHD1, CHURC1-FNTB, PRKRIP1, FBXO24, TONSL, RGMB, PANK3, NCKIPSD, USP3, DDC, POLR1G, ZNF653, GCHFR, AGMO,
PEX11G, DMRT1, RMDN2, FZD10, POLR3G, BRWD1, AMOTL2, LZTR1, RAD51B, MYO3B, CCL24, ACOX2, TULP2, OR51F1, IPO4, MAGEA9B, LONP1, TIMM50, DMRTC1, AGPAT1, SPNS3, GDAP1L1, GALNT5, KIF1C, PSTPIP1,
NELFA, HOXB7, MARVELD2, CNTN2, SPTSSB, SUMF2, TMC2, ITGB1BP1, NPTX1, SLC43A3, GNRHR, BRCA1, MYL6B, GNAO1, STK4, TRPV2, UBE2Z, MTHFD1L, EFNA1, SPOCD1, MEI1, ABCF1, NME2, CEP295, RAB18,
TRIM11, YOD1, EPN1, SPANXB1, COL4A1, RAB42, UBAP1, PRB2, CATSPERD, OR5B21, RPL19, COG1, SLC35A5, DYSF, SUCLG1, GON7, TCEAL9, CSKMT, RMP64, FUBP3, ZBTB7C, BOK, SCGB1C2, EIF4EBP3, PDP2,
UBA2, CHRNA9, ZNF593, OR1E2, DXO, TPRG1, VANGL1, NUFIP1, KIR3DL2, OR9Q2, KRT17, RASGEF1A, HMOX1, PMEPA1, IPO7, ADGRF1, USP17L2, FITM1, MAPK8IP1, ALG11, SESN3, MRGPRX4, MAF1, AMELY, AARS2,
ZNF761, FTSJ1, IKZF1, DNAJA2, ZFP36L1, TCAIM, TMCO5A, RLN1, RLN2, KHDC3L, SLCO1B1, ELK4, SKOR2, KPNB1, ADCK5, OGDHL, ABCC4, MECP2, NSMCE1, GPALPP1, RALGDS, TMEM91, NAGPA, FAM43B, RER1,
PRR13, SOCS5, TOE1, IL16, RASD1, DECR2, NUP35, SIM1, PIP5K1A, C3AR1, BTBD7, NCBP3, H3C7, SPDYE21, ENO3, GPR142, EAF1, ALG1, TYMS, FERMT3, FAM111B, RNF123, MCAT, NODAL, IL4R,
PKLR, TMEM259, GPR141, TMX1, CCDC74A, GLMP, PRELID1, ZNF396, ANKRD44, ZNF155, RNF2, AURKAIP1, FOXL2NB, PKN1, RAB24, RPUSD1, SUSD2, ARHGEF15, UFC1, CHTF18, NOL4, DUSP11, FOXL2, PKNOX2, REXO1,
COX6B1, COX6B2, MSH5, UGT2B4, DPP7, SEMA4B, PHF12, SCEL, GK2, CEP43, DIPK1B, NLRP2B, FNDC10, OR8U3, NOTCH3, SMIM14, THOP1, SPATA6, OR5D16, SWAP70, SUN2, MEST, UROS, GPR153, MYL1,
GSTT2, PGBD2, NEMF, APOBR, WSB2, FKTN, IL17RD, PKMYT1, MAPRE1, ZMAT3, PIGW, ERI1, GLI1, DNAL4, BCCIP, KIF13B, SLC7A11, SLC66A1, MCTS2, ZNF782, RHOT1, TP53INP1, APEX2, CCZ1B, PAX3,
GAS7, CD274, JAKMIP1, ZNF565, ADAM2, ESCO1, TMEM72, TRIM73, TFAP2D, OR52B4, SLC9A5, RIPOR1, ITGAX, HLA-B, PDLIM4, RNF26, GLI3, ARHGAP45, PHAX, OR13J1, FTSJ3, PIK3C3, SLC22A25, MESD, PALS2,
GTF2H1, IGSF5, COX6A2, CMYA5, OR6C65, HRNR, IFT70A, IFT70B, DAPP1, LRRC8C, STAT4, CLEC1A, DLX3, OR5M10, KDM5D, DPYSL5, MFSD6, VEZF1, UNC13A, UCN, POLR2C, EOLA1, ECRG4, CASQ1, KLC4,
KBTBD3, NFKB2, KLF1, CDHR4, AP2A1, DBX1, IRF2BPL, NUDT22, FXYD1, TSC2, RDH14, B3GALT4, LMAN1, CD99, TAS2R4, CHODL, CLIP1, ULBP1, ST3GAL6, TAS1R1, HPSE, UFSP1, PTPN13, CDC42EP3, LRRC10,
IL19, ZNF623, ANKRD63, TRAPPC11, INSR, OR2T11, CALML3, MMP9, SPPL2A, NT5E, SMIM7, FBLN1, HSD3B2, FN3KRP, TREX1, RWDD4, UPB1, HYAL4, KCNB2, TINAGL1, ARAP2, ZMAT2, ATP6V1B1, TELO2, AASS,
IL7, ZG16B, BMPR1A, H2BC21, ZNF304, GDPGP1, ADCY8, PDCL, ZNF496, EPHA2, ZYG11B, PTPN23, SERPINA6, VPS39, KRTAP9-1, NLRP3, PRR22, B3GNT9, ITGB3BP, BRCA2, NEUROG3, CA12, B3GALNT1, TOMM20L, SPINK1,
HTR5A, GJA4, CDK5RAP1, REG3A, IFIT3, RUNX1, PCBP2, OVOL1, COMMD9, C1QTNF9B, SLC1A7, KRT82, A4GNT, FKBPL, MYG1, PEAK3, DDIT4, ZNF605, SMIM15, CRHR1, HKDC1, TAC3, CHFR, KLHL27, ALOX15B,
F13A1, SULT1C3, PPP1R35, DCAF10, NLRP1, TET3, FAM161A, SLC43A1, NPIPA5, ZNF345, CPSF4, ZNF790, CACNA1F, SACK1B, MEDAG, GZMB, LTF, TRMT1L, MPIG6B, HLA-DQB2, ERVV-1, DEFB136, OR4K13, KCNN4, PTRH1,
POLR3E, TDRD10, HPN, ZNF624, RIMS3, CST7, TBCB, BCKDK, CACNA2D4, PADI6, HAX1, TRAF1, SLC22A4, HLA-DRB3, MISP, NPIPA8, S100A2, SHE, KCNE1, CD164L2, INIP, FABP3, PHB2, ATP8A1, SNRPA1,
RAB10, TMEM244, THAP8, TRIM10, NUP54, ZNF503, NELL2, PLEKHG6, NDUFS2, GTF3C2, SNX21, EXOC3L4, PCCB, WDR62, EMG1, TAF9B, TNNC2, TOGARAM1, CARMIL2, TCIM, MYL11, CCDC163, GUCA1ANB-GUCA1A, CALM3, MAP1S,
CLEC18A, PSG6, HNRNPAB, ADGRD2, RPL7A, GSTA1, FCRL1, GLRB, LRP3, ARFRP1, PROK1, GPN1, CLEC18C, NRL, CLRN1, KCNS3, CTNNBIP1, RAI1, FCN2, WDR75, PRPF6, FZD1, MLC1, APOL6, SMIM1,
BIN3, AGPAT5, ABCA2, RNF114, TTC1, CDK18, S100A1, TBC1D8B, ACTL7B, ZNF559, CXCL3, CXCL5, MARCKSL1, FBLN2, TGFBI, SLC20A1, FAM156B, TRIL, OR2AG2, FUCA1, MED22, OR6T1, SLC22A15, NDUFS8, IRF5,
OR1N1, C1QTNF8, CCDC121, ARMC10, RPL23, EIF4B, SLC7A13, TAFA1, MPC1, ALDH3A1, COL27A1, CHIC2, UNCX, MRPL18, PHLPP1, NRIP2, TEKT1, CLEC4D, KLF4, RCOR2, LCT, GOLT1B, PDCD1, CDO1, RUFY4,
PEAK1, CYP2B6, ZNF823, FAM53A, BLVRA, CD86, TICAM1, DUOXA1, MFNG, KRTAP9-8, PSEN1, SSPN, FLT1, MYL3, HMG20A, SLC39A14, TTC4, SBF1, DDX23, PARP12, CEP97, VAMP7, KCNMB1, SIRT5, AKR1C1,
TCP1, ARHGAP31, FRMD1, ANKRD22, ENPEP, ZSCAN5B, RNPEPL1, SMPDL3B, HYI, EDAR, MUL1, PDE12, CREB3L1, ST3GAL2, PPP1R16B, ASZ1, ST6GALNAC6, TRIM31, IQCF1, OR52R1, MUSTN1, PANK2, PGAP4, RIMOC1, SLC67A1,
CHST7, CALM1, OR52N2, CLEC18B, KCNA2, CKMT2, AKR7A3, PLCD1, OR5B3, MTX1, RNF207, MORN5, RNASEH2A, TBCCD1, AQP12B, MRPL17, TWSG1, FAM219B, CD55, SCFD1, DSN1, CST5, TTLL12, TCEA3, FLVCR1,
RNF19B, TTYH3, NFS1, CPO, DOHH, MAPK15, FUT6, PEX11A, TNFRSF10C, SDHA, TTC34, KRTAP9-3, RARRES1, WFDC12, KRTAP12-2, MAST3, SPAG8, CHML, BMP1, OXT, KRT71, ROMO1, BET1, ZSCAN21, ATF4,
NT5C2, ARHGEF19, RALGAPA2, WNK2, SLC30A1, BCL7A, CFAP20, DUSP12, AMBRA1, A4GALT, ZNF491, CDA, DPF2, TAS2R39, LBHD1, NRF1, GREB1, PRRT3, RFWD3, CCDC127, CDSN, ESRP2, PHLDB3, TMEM178A, SRPX,
WDR93, TTC7A, HNF1B, PCCA, AMOT, THBS3, TECR, MGAT4D, LINGO1, WASL-DT, SYT4, TIAL1, NUP188, DONSON, SPATA16, ARCN1, CAB39, RYK, CDH17, DCPS, ZGLP1, ARL2, TAAR2, MRPL14, PTGR2,
MAGEE2, ARL2BP, TMEM62, BRWD3, ZNF783, STK10, RABGGTB, PLBD1, GP9, ACCSL, ARHGAP27, ZNHIT3, ZNF675, WDFY2, SEC11C, MT1G, STARD4, NAT16, ABCD2, AGBL2, CLHC1, HUNK, NEFL, SLIT2, R3HDM1,
RCN1, MAP3K9, UPP1, RAD51, DNAAF5, RASSF3, CYSTM1, STX6, PLK1, TTLL7, NOA1, HEPH, RGPD1, FBXW9, GMFB, F8A1, SLC23A1, PRTG, ARHGAP36, PPP1R10, RPAP1, TRO, MED24, RBM17, TUFM,
ZNF584, MAP3K6, RALGPS2, GIGYF2, PTGDR2, LCAT, KCNG3, DOLK, POLR2B, ITFG1, PRRT2, NDUFAB1, CLDN24, ATP2B3, PIK3CB, SH2B1, PTCHD1, GINS4, NPIPB8, SH3BP2, OR5M9, SLC1A3, RIC1, KCNQ3, RTTN,
CLDN16, PNMA8B, GET1, LARGE2, CLXN, GARIN1B, GARIN4, SPMIP7, LMX1B, KCNA5, LHPP, ELP6, KLHDC2, CPLX2, GPR148, RFPL4B, BCL2L15, SCN1B, OTOP2, NCKAP5L, SMIM13, THEMIS2, TSR1, SRSF12, SIRPG,
KLK5, IFRD1, HRCT1, MAPK1, CCDC183, PHF8, TMSB4Y, BPIFB2, TTI1, DSCC1, PIH1D1, CAMKMT, CEBPB, TFB2M, UTP3, PHLDA1, PREPL, ECE1, KIR3DL1, SMYD3, GOLT1A, B4GALT2, MAGEB17, LIG4, TAF1,
SNRPB2, DMTN, FAM120B, UBE4A, EXOSC3, C5AR1, PAQR6, SLC5A3, RPRD1B, ZNF317, EIF3J, SLX1A, SLX1B, CNST, ADAM29, PPP1R12C, PPP6R1, DCAF11, OTX2, DBI, CSNK2B, MAFG, SETD4, CCDC87, SGCG,
SENP7, SPAG6, HES2, PRDM15, B3GNT5, C1D, ATP8B1, CRK, GABPA, GLRA3, LCN10, PRODH, ZNF555, INA, UNC45A, ESPN, ACTBL2, ZNF184, KDM6B, SNAP23, ZNF44, ZNF106, PEX16, TEF, TMEM191B,
PTAFR, CYB561D1, PDIA4, SLC16A11, MLXIP, CEP63, LAX1, PDE6A, NPHP3, TMEM141, SRSF1, USH1G, SAC3D1, ZRANB1, CPNE7, MIER1, CRAT, TMEM233, OR2A14, HAP1, SGSM2, F8A2, ZNF772, CCS, ZNF865,
C2CD2, CYB5A, PPM1N, ABHD13, NPIPB7, DDX3Y, LAMA5, PELI3, DGCR6L, SYNGAP1, GPR39, DLEU7, NTM, SDR39U1, YARS1, H2BC1, PRELID3B, DNAI4, H2AC1, SMIM31, CIMIP3, NR4A1AS, RNFT1-DT, ANKRD42-DT, H3Y2,
SPATA31F1, PGCKA1, SPMIP5, BEX2, COX5A, CTAGE8, TPTE2, AGAP4, MAP7, SIAH2, KIF3C, TMED3, CDK11B, CNKSR1, CDT1, BDH2, ALAS1, FEZF1, CHRFAM7A, FCN1, EXOSC1, FAM53C, PATE1, ABCD1, ENKD1,
KCTD9, EPSTI1, AP3S2, CD37, GABARAP, CLCN4, CDK14, GAGE12E, GAGE12F, CRIPT, ANKRD34C, FHL5, CCT3, CCBE1, ANKRD18A, CYP4A11, CCNJL, ARPC1A, RBM15, ARF1, ZNF573, SAA4, DDX11, CAPN9, COXFA4
